Transcription factor: ZSCAN1 (zinc finger and SCAN domain containing 1)
Species: Homo sapiens
Database: ChEA3 tissue library, ovary
Content: genes co-expressed with the factor in samples of this tissue

Co-expressed genes (300):
CACNG1, PCDHGB3, RP11-374M1.10, GAPDHP54, ABCF2P1, MYOT, CH507-154B10.3, CLIC1P1, KCTD17, TPRX2, IGHV3-65, AC027612.4, RP11-599B13.6, RBBP4P4, KIF17, SMIM10L2A, CH17-333M13.1, OR7E136P, RXFP3, RP11-304C12.4, EIF4EP4, AC009541.1, AC019181.3, NUTM2G, RP11-1029M24.4,
RP5-1099D15.1, OR7E7P, RPS15AP34, CYCSP43, RP11-692E14.1, KCNQ3, RP11-12A20.7, TCTN2, SNX18P13, IRAK1BP1, RP11-680E19.2, UQCC4, ROBO3, OR5AW1P, RP11-48O20.5, CEND1, RP11-4M23.7, RP11-145O15.2, RP11-598D12.4, AC130360.8, ETDB, PIH1D2, WASHC1, SPI1, CTD-2302E22.5,
POLR2MP1, RAB1C, IGHV3-62, ACKR5, ZNF876P, ZNF395, XBP1P1, CBLN4, KCMF1, ANO7L1, CTC-507E12.1, RP4-620E11.4, EHD3, NPM1P23, EEIG1, RP11-119F19.4, KNOP1P4, PPP1R16B, SPOCK3, RASL10A, NUP62, CYP2D7, CELSR2, RAB36, LL22NC03-80A10.11,
ANKRD60, GAL3ST4, SPACA6, SCN4A, AVPR1A, RP11-831H9.11, TUBGCP6, AC092066.6, IFITM4P, AMMECR1LP1, RAB43P1, TRBV12-4, RP11-550A18.1, CTD-2521M24.13, AFG1L, FOXH1, RP11-766H1.1, RP11-75A9.1, RP11-857B24.3, SLC12A5, RP11-76H14.2, RP11-359P18.6, CUBNP2, SIGLEC27P, SLC16A1P1,
RPL23AP62, MTND5P31, RP11-402P6.5, RP1-106C24.1, RP11-333E13.2, PDLIM1P1, ANKRD26P4, RP11-374I15.1, DNAJA1P5, ZFYVE9P1, KB-226F1.5, GRAMD4P1, MAGEB4, MTND5P14, CTC-209L16.1, RNASE11, AC245100.1, PRNT, MTCO1P43, ATP5PDP2, OR7E46P, ART1, FXYD6, MTND4P27, RP11-1149M3.2,
CHST1, FAM110D, RP11-296O14.2, TRIM64EP, SLC23A1, PSMC1P4, HMHB1, IGKV1D-22, AGGF1P10, RP11-177N22.2, BCL11A, RP11-478C6.5, PPP1R8P1, IGHV1-17, CTD-2012B7.1, FDPSP2, RP11-478B11.2, NTMT2, ABRA, MTND6P22, ARHGAP19-SLIT1, MAP4K5, RP11-638I8.1, OR5E1P, RRP9,
SIT1, CEP89, GPR12, RHOQP3, RP11-745H7.1, PLA2G12AP1, POLI, TTBK1, RP11-134E15.1, CRB3, ZNF256, KLKP1, HNRNPH1P1, SULT1A3, MST1L, CICP8, RPL35AP35, RUNDC3B, SBF1P1, AC007899.3, POU5F1P5, MSLNL, OTUD4P1, RAB3IL1, NNAT,
ADCY1, RP11-1J11.1, PTCHD1, CHMP6, RP11-509P12.1, RP4-640E24.1, XRCC6P4, SLC35F3, GTF2IP9, ZNF416, GAPDHP16, RP11-259P6.3, IL3RA, ATP5F1AP7, NUDT18, SLC51A, SOCS2P2, CARS1P2, PCGF7P, SUOX, RP11-231C18.3, RP11-410L14.1, FUT3, NDUFB8P2, ADAM6,
VDAC1P13, NOVA1, AC004813.1, XCL2, FGD3, AP004289.2, CACNA1E, PCDHAC1, GLUD1P4, FAM169BP, DDI1, LAT, C17orf67, RPE65, RP11-83A24.1, RPL21P106, AHCYP3, RP11-182J1.14, SEPTIN7P8, PHEX, AC074019.2, SPHK2, CFL1P7, NOM1, MTND1P20,
PEX11G, RP11-5N11.1, TAP2, AKNAD1, C2orf80, STAG3L1, ATP4A, PAX4, ABCC8, SFPQ, PMS2P6, MINDY4, RP11-97C18.1, CTC-278L1.1, PCDHGA1, IGKV1OR9-1, TRIM17, WNT8B, FAHD2P1, CDH7, RP11-885L14.1, ARR3, OR2T35, ARHGDIB, OR2Q1P,
TEX47, SRGAP1, KCNC3, RP11-44F14.1, RP13-580B18.2, RP11-558F24.2, CCNL2P1, JAG2, ARSA, BRDT, XIRP1, TANGO2, AC016712.1, USE1, CTD-2574D22.6, RP11-98J23.1, ZNF618, HCG4P7, RP5-877J2.1, TSPAN11, AC109829.2, GMEB2, ESRP2, IGLC7, ARHGEF35,
ZCWPW1, FNBP1P1, RP5-1047A19.6, WT1, RP11-514P8.6, SLC17A7, SSX1, DACT1, TSPAN9, DCAF5, LPAR2, OR2W6P, AC060834.2, EIF3K, ANP32BP1, RPS3AP54, CTC-499B15.1, TRAF2, DHX8, ZNF689, HMGN1P10, CTD-3105H18.4, RP11-401E5.2, DOCK10, CPPED1
